GO term: tRNA (guanine) methyltransferase activity
Species: Xenopus tropicalis
Database: Gene Ontology annotations
Description: Catalysis of the reaction: S-adenosyl-L-methionine + guanosine in tRNA = S-adenosyl-L-homocysteine + tRNA containing methylguanine.
Identifier: GO:0016423
Synonyms: tRNA (guanosine) methyltransferase activity
Parent terms: is a tRNA methyltransferase activity; is a S-adenosylmethionine-dependent methyltransferase activity
Child terms with annotated genes: tRNA (guanine(46)-N7)-methyltransferase activity (2); tRNA (guanosine(9)-N1)-methyltransferase activity (3); tRNA (guanine(37)-N1)-methyltransferase activity (1); tRNA (guanosine(34)-2'-O-ribose)-methyltransferase activity (1); tRNA (guanine(18)-2'-O-ribose)-methyltransferase activity (1); tRNA (guanine(10)-N2)-methyltransferase activity (1); tRNA (guanine(26)-N2)-dimethyltransferase activity (1)
Aspect: molecular function
Evidence codes: IBA biological aspect of ancestor; IEA electronic annotation

Genes annotated directly (6):
- tarbp1 (TAR (HIV-1) RNA binding protein 1): enables, IEA; IBA
- thumpd2 (THUMP domain containing 2): enables, IBA
- thumpd3 (THUMP domain containing 3): enables, IBA
- trmt1 (tRNA methyltransferase 1): enables, IEA
- trmt11 (tRNA methyltransferase 11 homolog): enables, IEA
- trmt1l (tRNA methyltransferase 1 like): enables, IEA; IBA

Further genes annotated to more specific terms (7):
- trmt10c (tRNA methyltransferase 10C, mitochondrial RNase P subunit)
- ftsj1 (FtsJ RNA methyltransferase homolog 1)
- mettl1 (methyltransferase 1, tRNA methylguanosine)
- mettl1-B
- trmt10a (tRNA methyltransferase 10A)
- trmt5 (tRNA methyltransferase 5)
- trmt10b (tRNA methyltransferase 10B)
